interleukin-1 type II receptor antagonist activity
Canis lupus familiaris, Gene Ontology annotations

Blocks the binding of interleukin-1 to interleukin-1 type II receptors.

Identifier: GO:0045353
Synonyms: IL-1ra type II
Parent terms: is a interleukin-1 receptor antagonist activity
Aspect: molecular function
Evidence codes: IEA electronic annotation

Genes annotated directly (1):
- IL1RN (interleukin 1 receptor antagonist): enables, IEA
